Organism: Canis lupus familiaris
Source: Gene Ontology annotations
Aspect: molecular function
Evidence codes: IEA electronic annotation

Genes annotated directly (2):
- CAD (carbamoyl-phosphate synthetase 2, aspartate transcarbamylase, and dihydroorotase): enables, IEA
- OTC (ornithine transcarbamylase): enables, IEA

GO term: carboxyl- or carbamoyltransferase activity
Catalysis of the transfer of a carboxyl- or carbamoyl group from one compound (donor) to another (acceptor).
Identifier: GO:0016743
Synonyms: carboxyl- and carbamoyltransferase activity
Parent terms: is a transferase activity, transferring one-carbon groups
Child terms with annotated genes: aspartate carbamoyltransferase activity (1); ornithine carbamoyltransferase activity (1)
